# DNA-binding transcription repressor activity, RNA polymerase II-specific

Organism: Homo sapiens
Source: Gene Ontology annotations
Aspect: molecular function
Evidence codes: EXP inferred from experiment; IBA biological aspect of ancestor; IDA direct assay; IEA electronic annotation; IGI genetic interaction; IMP mutant phenotype; IPI physical interaction; ISS sequence or structural similarity; NAS non-traceable author statement; TAS traceable author statement

A DNA-binding transcription factor activity that represses or decreases the transcription of specific gene sets transcribed by RNA polymerase II.

Genes annotated directly (179):
- DEAF1: enables, IDA (has input DEAF1) PMID:24726472
- NEUROG3: enables, IDA PMID:14576336
- GZF1: enables, IDA PMID:16049025; IMP PMID:16049025
- KLF12: enables, IDA PMID:10704285; IEA
- MXD1: enables, IDA PMID:10723141
- MITF: enables, NAS PMID:24769727
- ZNF512B: enables, IDA (part of negative regulation of miRNA transcription) PMID:20639536
- NFX1: enables, IDA PMID:7964459
- HOXB13: enables, IDA (has input CCND1) PMID:15126340
- MZF1: enables, IDA PMID:7579328
- EN1: enables, IDA PMID:21672318
- PPARD: enables, ISS; IBA; IEA
- ZNF281: enables, IDA PMID:10448078; ISS; IEA
- TP53: enables, IDA (has input BCL2) PMID:10329733
- ZNF536: enables, IDA PMID:19398580; IEA
- SCRT1: enables, IDA PMID:11274425
- ZNF263 (zinc finger protein 263): enables, IDA (has input FOXA1) PMID:19887448
- HEY1: enables, IDA PMID:18239137; ISS; IEA
- RELA: enables, IDA PMID:17350185; IEA
- MLX: enables, IDA PMID:10918583; IMP PMID:10918583
- PRDM16: enables, IDA PMID:12816872
- ZBTB5: enables, IDA (has input CDKN1A) PMID:19491398; IBA
- ZNF224: enables, IDA (has input ALDOA) PMID:12527367; IEA
- ZNF175 (zinc finger protein 175): enables, IDA PMID:17170456
- BATF3: enables, IDA PMID:15467742
- FOXK1 (forkhead box K1): enables, IDA PMID:17670796; IDA PMID:25402684; IDA (has input LGALS13; causally upstream of positive regulation of ferroptosis) PMID:40246981
- ZEB1: enables, IDA (has input CDH5) PMID:23765923; IDA PMID:23814079; IEA
- BHLHE41: enables, IDA PMID:19786558; ISS; IEA
- ZBTB21: enables, IDA PMID:15629158
- ETV7: enables, IDA PMID:11108721
- CREB3L1: enables, IDA (occurs in endothelial cell of umbilical vein; has input FGFBP1) PMID:27121396
- ZNF746: enables, IDA PMID:21376232; IBA
- JUN: enables, IDA PMID:2833704
- ETV6: enables, IDA (has input NCBI_Gene:14247) PMID:10514502
- CTCF: enables, IDA PMID:8649389
- ZNF91: enables, IDA PMID:25274305; IEA
- ZNF148: enables, IDA PMID:12771217
- NR1D1: enables, IDA PMID:8622974
- HSF1: enables, IDA PMID:8926278
- ZFHX3: enables, EXP PMID:11312261; IDA (has input AFP) PMID:11314020
- ZEB2: enables, IDA (has input MEOX2) PMID:20516212; IEA
- ASCL1: enables, IDA PMID:11736660
- ZBTB32: enables, IDA PMID:10572087; IBA
- ETS2 (ETS proto-oncogene 2, transcription factor): enables, IDA PMID:12637547
- BHLHE40: enables, IDA PMID:12397359; IDA PMID:12624110; IDA PMID:15193144; IDA PMID:18411297; 2 more
- PURA: enables, ISS (has input MYH6; occurs in cardiac muscle cell); IEA
- NFATC3: enables, IGI with NFATC4 (has input RNAcentral:URS000023C301_9606; has input RNAcentral:URS000075C1BF_9606; has input RNAcentral:URS000075C05A_9606) PMID:23543060
- ZNF692: enables, IDA (has input PCK1) PMID:17097062
- LRRFIP1: enables, IDA (has input EGFR) PMID:14522076
- NFIL3: enables, IDA PMID:1620116; IDA PMID:20093779
- NFKB1: enables, IDA PMID:24434510
- E2F8 (E2F transcription factor 8): enables, IDA PMID:16179649
- ZBTB8A: enables, IDA PMID:23329847
- GATA3: enables, IMP PMID:19674970
- GLIS3: enables, ISS PMID:14500813
- TCF3: enables, IDA PMID:14576336
- MAX: contributes to, IDA PMID:8521822 | enables, IDA PMID:26070438
- RORC: enables, IDA (has input FOXP3) PMID:20427770
- PRDM5: enables, IDA PMID:17636019; IEA
- ZBTB16: enables, IDA PMID:12802276; IBA
- IRF8: enables, IDA PMID:1460054
- SKIL: enables, IDA PMID:10531062; IEA
- TRPS1: enables, IDA PMID:14680804
- ZNF202: enables, IDA PMID:10748193
- NACC2: enables, IDA (has input MDM2) PMID:22926524
- POU6F1: enables, IDA PMID:8645295
- OVOL2: enables, ISS (has input SMAD4); IEA
- PRDM2: enables, IDA PMID:9334209
- ATF7: enables, IDA PMID:8288576
- TCFL5: enables, IDA (has input CD2) PMID:12923186
- TFAP2C (transcription factor AP-2 gamma): enables, IDA (has input SOD2) PMID:11278550
- IRX1 (iroquois homeobox 1): enables, IDA (has input BDKRB2; has input BPI; has input COL9A3; has input FGF7; has input NPTX1) PMID:20440264
- OTP: enables, IDA PMID:29107289
- ZNF140: enables, IDA (has input FCGR3B) PMID:11470777; IEA
- BACH1: enables, IDA (has input HMOX1) PMID:12511571; IDA PMID:24035498; IEA
- MYC: enables, IMP (has input CCND1) PMID:19786833; IDA (part of negative regulation of transcription initiation by RNA polymerase II) PMID:29203640
- ZBTB2: enables, IDA (has input CDKN1A) PMID:19380588; IBA
- HIC1: enables, IDA PMID:15231840
- MAFK: enables, IDA PMID:9150357
- NKX6-3: enables, IDA (has input BCL2; has input BCL3; has input MCL1; has input MDM2) PMID:26314965
- NR2F1: enables, IDA (has input LHCGR) PMID:10644740; IEA
- POU5F1: enables, IDA (has input RNAcentral:URS00004F4657_9606) PMID:19409607
- ZNF558: enables, IDA PMID:34624206
- ZNF750: enables, IDA (has input SNAI1; part of negative regulation of epithelial to mesenchymal transition) PMID:32042337
- ZNF652: enables, IDA (has input TCF12; part of negative regulation of transcription by RNA polymerase II) PMID:18456661
- HEY2: enables, IDA PMID:10692439; ISS; IEA
- ZNF589 (zinc finger protein 589): enables, IDA PMID:12097288; IMP PMID:12097288; IBA; IEA
- ZC3H8: enables, IBA; IEA
- TBX2: enables, IDA PMID:11111039
- ZNF85: enables, IDA PMID:9839802; IEA
- PURB: enables, ISS; ISS (has input MYH6; occurs in cardiac muscle cell); IEA
- ZNF25: enables, IMP PMID:27814695
- TGIF1: enables, IDA PMID:10764806; IMP PMID:10764806; IBA
- IRX2: enables, IDA (has input CXCL10; has input CCL5) PMID:26560478
- ENO1: enables, IDA (has input MYC) PMID:2005901
- ZNF354C (zinc finger protein 354C): enables, IMP PMID:33154469
- ZNF219: enables, IDA PMID:14621294; IEA
- AEBP1: enables, IDA PMID:15654748; IMP PMID:15654748; IBA
- ZGPAT: enables, IDA PMID:19644445; IBA
- IRF2: enables, ISS (directly positively regulates protein-macromolecule adaptor activity)
- ZNF217: enables, IDA PMID:17130829
- AHRR: enables, TAS
- SOX13: enables, IMP PMID:20028982
- BCL6: enables, IDA PMID:16704730; IBA; IEA
- NR2F2: enables, IMP (has input CCNE1; part of negative regulation of endothelial cell proliferation) PMID:19210544; IEA
- TCF7L2: enables, IDA (part of negative regulation of androgen receptor signaling pathway) PMID:12799378
- ZBTB18: enables, IDA PMID:9756912
- HEYL: enables, IDA PMID:21454491; ISS; IEA
- DACH1 (dachshund family transcription factor 1): enables, IDA PMID:20956529
- SP2: enables, IDA (has input NCBI_Gene:13026) PMID:10744779
- ZBTB10: enables, ISS; IBA
- ZBTB4: enables, IDA PMID:16354688
- CDX2 (caudal type homeobox 2): enables, IDA PMID:15677472
- FOXP2: enables, IBA; IEA
- SREBF2: enables, IDA PMID:15358760; IMP (part of positive regulation of transcription by RNA polymerase II; has input LRP1; part of negative regulation of amyloid-beta clearance) PMID:19098903
- GFI1: enables, IDA (has input CYP27B1; causally upstream of negative regulation of vitamin D biosynthetic process) PMID:15947108; IDA PMID:19506020
- PRDM1: enables, IDA PMID:1851123; IEA
- THAP1 (THAP domain containing 1): enables, IDA (has input TOR1A) PMID:20976771
- PPARA: enables, IDA PMID:9748239; IBA
- TCF21: enables, IDA (has input CDKN1A) PMID:12493738; IEA
- HESX1: enables, IDA PMID:11748154; IBA; IEA
- GLI3: enables, IDA (part of negative regulation of smoothened signaling pathway) PMID:10075717; IDA (part of negative regulation of smoothened signaling pathway; occurs in nucleus) PMID:10375510; IDA (part of negative regulation of smoothened signaling pathway) PMID:16705181
- MNT: enables, IDA PMID:9184233; IMP PMID:9598315
- ELK3: enables, IDA PMID:12933792
- VSX2: enables, IDA PMID:15647262
- HOXD9: enables, IDA PMID:1756725
- ASCL2: enables, IDA PMID:14561729; IEA
- CREM: enables, IMP (has input IL2) PMID:12626549
- ZBTB46: enables, ISS; IBA; IEA
- TFAP2A: enables, IDA (has input SOD2) PMID:11278550; IDA (has input MYC) PMID:20066163; IMP (has input NR4A1) PMID:31146003; IDA (has input CEBPA) PMID:9520389
- DLX4: enables, IDA PMID:11909945
- PROX1: enables, IDA PMID:15143342; IDA PMID:15205472; IDA PMID:16488887; IDA PMID:19264593
- ZNF350: enables, IDA PMID:11090615
- FOXD3 (forkhead box D3): enables, IDA PMID:22306510
- TFEC: enables, IDA PMID:9256061
- SNAI2: enables, IDA PMID:10866665; IDA (has input CDH1) PMID:11912130; IDA (has input KRT8; has input KRT19) PMID:15737616; IDA (has input CDH1; has input ITGA3) PMID:16707493; 2 more
- ZKSCAN3: enables, IDA PMID:18940803
- HAND1: enables, IDA PMID:11802795
- ZNF93: enables, IDA PMID:25274305; IEA
- MXD3: contributes to, IEA
- KCNIP3: enables, IDA PMID:10078534; IBA
- NR3C1: enables, IDA PMID:1894621
- TBX21: enables, IDA (has input IL13) PMID:18504404
- PAX4: enables, IDA (has input ARX; part of intestinal enterochromaffin enteroendocrine cell differentiation) PMID:37883554
- POU4F1 (POU class 4 homeobox 1): enables, IEA; ISS (has input CDKN1A; has input BAX) PMID:18421303
- ZNF76: enables, IDA (part of negative regulation of transcription by RNA polymerase II; occurs in chromatin) PMID:15280358; IDA (part of negative regulation of transcription by RNA polymerase II) PMID:16337145
- ESX1: enables, IDA PMID:15897875; IMP PMID:15897875
- SNAI1: enables, IDA (has input CDH1) PMID:11912130; IDA PMID:20562920; IBA; IEA
- FOXO3: enables, IDA (has input VMP1) PMID:20371612; IEA
- CC2D1A: enables, IDA (has input HTR1A) PMID:12917378; IEA
- ATF3: enables, IDA PMID:8622660; IEA
- FOXR1: enables, IDA PMID:34723967
- PITX2: enables, IDA PMID:16449236
- INSM1: enables, IDA PMID:16569215; IBA
- BCL11A: enables, IDA PMID:16704730; IDA PMID:19153051
- JDP2: enables, IDA PMID:18671972; IEA
- IKZF5: enables, IDA PMID:10978333
- NFE2L1: enables, IDA PMID:15308669
- ZBED2 (zinc finger BED-type containing 2): enables, IDA PMID:32385160; IBA
- IRX3: enables, IEA; ISS (occurs in His-Purkinje system; has input GJA1; part of regulation of gap junction assembly) PMID:21825130
- MXI1: contributes to, IDA (has input CCNB1) PMID:11875718
- ERF: enables, IDA PMID:7588608
- E2F6: contributes to, IDA PMID:9501179 | enables, IEA
- THAP11: enables, IDA (has input MYC) PMID:19008924
- ZNF800: enables, IDA (has input UniProtKB:O43316; part of negative regulation of enteroendocrine cell differentiation) PMID:37883554; IDA (has input NEUROG3; part of negative regulation of enteroendocrine cell differentiation) PMID:37883554
- HHEX: enables, IDA PMID:15016828; IDA PMID:18713067; IEA
- CEBPB: enables, IEA; ISS PMID:15308669
- GTF2IRD1: enables, IDA PMID:11438732
- KLF8: enables, IDA (has input HBB) PMID:10756197; IMP (has input HBB) PMID:10756197
- SKI: enables, IDA PMID:17469184; IEA
- SATB1: enables, IDA PMID:15851481
- E4F1: enables, IDA (has input CCNA2) PMID:16652157
- TBX3: enables, IDA PMID:11689487; IDA (occurs in heart; part of cardiac epithelial to mesenchymal transition) PMID:22130515
- YY1: enables, IDA PMID:1655281; ISS; IEA
- ARX: enables, IDA (has input LMO1) PMID:22194193; IEA
- REST: enables, IDA PMID:10449787; IDA PMID:10734093; IDA PMID:21284946; IMP (occurs in ventricular cardiac muscle cell; part of negative regulation of miRNA transcription; has input RNAcentral:URS0000347D0F_9606) PMID:33108349; 2 more
- ZNF239: enables, IDA (has input RBP3) PMID:11278819; IMP (has input RBP3) PMID:11278819
- NFATC4: enables, IGI with NFATC3 (has input RNAcentral:URS000023C301_9606; has input RNAcentral:URS000075C1BF_9606; has input RNAcentral:URS000075C05A_9606) PMID:23543060; IEA
- ZBTB14: enables, IBA; IEA

Genes annotated directly: enables, IEA (69):
ZNF221, PROP1, OVOL1, SMAD5, ASCL4, MSX1, ZNF225, KLF16, ASCL3, HOXA2, ZNF892, IRF3, HOXB8, ETV3, NKX6-1, HDGF, HES6, FOXS1, HIVEP1, SNAI3, NKX3-2, NR2E1, PAX6, ESRRA, TBX15,
BACH2, ZNF99, CUX2, HMX1, ZNF668, FOXQ1, NFATC2, E2F7, ZNF98, SP3, VAX2, VAX1, ZNF155, NR2C1, NFE2L3, GSC, MNX1, MLXIPL, FEZF2, HELT, ZNF530, ASCL5, ZNF492, MSC, ZNF205,
HINFP, PRRX1, ZNF485, ZNF493, SP5, HES2, FOXO1, NKX6-2, ZFP90, ZNF729, SPI1, ZBTB7A, FEZF1, CC2D1B, NR1D2, NR2F6, ISX, DMBX1, FERD3L

Genes annotated directly: enables, ISS; IEA (13):
FOXK2, GLIS2, HES1, HES5, MSX2, MYPOP, MYT1L, POU4F2, PRDM12, SAMD7, SOX30, ZBED6, ZFP92

Genes annotated directly: enables, IBA (35):
HIC2, ZBTB45, ZBTB17, KRABD4, FOXP3, ZBTB20, TGIF2, ZC3H6, ZBTB33, ZBTB35, ZNF688, BCL6B, ZBTB1, ZNF747, ZBTB12, INSM2, ZBTB6, KRABD5, ZNF572, ZBTB39, ZBTB25, ZC3H4, PLAGL1, PPARG, KRABD1,
ZNF134, ZBTB34, FOXP1, ZBTB37, FOXP4, TGIF2LX, PATZ1, ZBTB49, TGIF2LY, ZBTB26

Genes annotated directly: enables, ISS (7):
- FOXA2 (forkhead box A2)
- JPH2 (junctophilin 2)
- NACC1 (nucleus accumbens associated 1)
- NANOG (Nanog homeobox)
- SAMD11 (sterile alpha motif domain containing 11)
- SCRT2 (scratch family transcriptional repressor 2)
- TBX18 (T-box transcription factor 18)

Complexes and other annotated entities (24):
- AR-NR0B2 transcription regulation complex: enables, IDA PMID:11735420
- bZIP transcription factor complex, ATF2-JDP2: enables, EXP PMID:11231009
- bZIP transcription factor complex, ATF3-ATF3: enables, IDA PMID:7515060
- bZIP transcription factor complex, BACH1-MAF: enables, NAS PMID:33897412
- bZIP transcription factor complex, BACH1-MAFB: enables, NAS PMID:33897412
- bZIP transcription factor complex, BACH1-MAFF: enables, EXP PMID:33897412
- bZIP transcription factor complex, BACH1-MAFG: enables, NAS PMID:33897412
- bZIP transcription factor complex, BACH1-MAFK: enables, NAS PMID:33897412
- bZIP transcription factor complex, BACH2-BACH2: enables, NAS PMID:27052415
- bZIP transcription factor complex, BACH2-MAF: enables, NAS PMID:27052415
- bZIP transcription factor complex, BACH2-MAFB: enables, NAS PMID:27052415
- bZIP transcription factor complex, BACH2-MAFF: enables, NAS PMID:27052415
- bZIP transcription factor complex, BACH2-MAFG: enables, NAS PMID:27052415
- bZIP transcription factor complex, BACH2-MAFK: enables, NAS PMID:27052415
- bZIP transcription factor complex, CEBPB-DDIT3: enables, ISS
- HOXC9-Geminin transcriptional repressor complex: enables, IDA PMID:22615398
- IL37-SMAD3 transcriptional repressor complex: enables, NAS PMID:29789615
- MAD-MAX transcriptional repressor complex: enables, IDA PMID:10723141
- MGA-MAX transcriptional repressor complex: enables, NAS PMID:10601024
- MNT-MAX transcriptional repressor complex: enables, IDA PMID:9184233
- MNT-MLX transcriptional repressor complex: enables, NAS PMID:10593926
- MXD1-MLX transcriptional repressor complex: enables, NAS PMID:10593926
- MXD4-MLX transcriptional repressor complex: enables, NAS PMID:10593926
- NR5A2-NR0B2 transcription regulation complex: enables, IPI PMID:15723037

Identifier: GO:0001227
Synonyms: RNA polymerase II transcription regulatory region sequence-specific DNA binding transcription factor activity involved in negative regulation of transcription; transcriptional repressor activity, RNA polymerase II transcription regulatory region sequence-specific DNA binding
Parent terms: is a DNA-binding transcription factor activity, RNA polymerase II-specific; is a DNA-binding transcription repressor activity
